cell migration involved in vasculogenesis (GO:0035441)
Homo sapiens, miEAA, GO Annotations indirect mature

microRNAs (10):
hsa-miR-29c-3p, hsa-miR-34c-5p, hsa-miR-30b-5p, hsa-miR-29a-3p, hsa-miR-9-5p, hsa-miR-24-3p, hsa-miR-224-5p, hsa-miR-767-5p, hsa-miR-29b-3p, hsa-miR-34a-5p
